Organism: Homo sapiens
Source: miEAA, NPInter precursor

microRNAs (2):
- hsa-mir-137
- hsa-mir-98

microRNA set: PTGFRN
